# Colorectal cancer childhood

Organism: Homo sapiens
Source: Enrichr library Rare Diseases AutoRIF Gene Lists
Set type: genes associated with a disease
Resource: https://amp.pharm.mssm.edu/geneshot/

Genes (132):
ACCS, EP300, KIN, NAT1, WT1, FH, RASSF1, STS, PAX3, IRAK2, ABCG2, SRI, CYP2W1, MSH6, THBS1, CTNNB1, MLH1, NODAL, STK11, CCND1, PMS2CL, CLDN1, PTGS2, NBN, ASL,
GAA, UBC, IL7R, MYC, OAT, IGF1R, PTEN, SMAD4, C2, SIRT1, APC, IL6, STAT1, MTOR, MSRB2, GABARAP, PRF1, MCC, IRAK4, FLI1, ABCC4, CCS, GAN, LYN, DCK,
EPCAM, PDF, VDR, MGMT, CIC, PTPN11, NGF, HDAC1, BIK, CEACAM5, CD99, CASP3, DROSHA, FAS, PMS2, AACS, MAL, SP3, PDCD1, DICER1, CDA, DPT, CDKN2A, CRP, ACE,
HRAS, ATM, CBL, BRCA2, PHF6, IGF2, CLDN3, MUSK, PGD, NF1, CLDN2, MC4R, CGA, MAPK14, DDT, NKX2-1, SUGT1, IDH1, BMPR1A, BAD, HDAC8, PPM1D, MEN1, KCNQ1, ARC,
BMPR2, TRAF6, POLD1, KY, BRCA1, TNF, FAP, MKI67, RNASET2, STAT3, BLM, PROM1, VIP, MTHFR, LIF, IGFBP3, DCC, BMF, SMAD2, FEN1, BRAF, FPGS, DHFR, KRAS, POLE,
MUTYH, CDKN1A, CHIA, NAT2, FTO, TP53, MSH2
